Gene set: PMC6141902 F1
Species: Homo sapiens
Database: Enrichr library PFOCR Pathways 2023
Study: PMC6141902
Set type: genes read from a pathway figure of a published paper
Resource: https://pfocr.wikipathways.org/

Genes (9):
ALK, EGFR, MET, MTOR, NF1, PTEN, RET, TERT, TP53
